Organism: Rattus norvegicus
Source: UniBind robust binding sites (part 2 of 2)
Method: ChIP-seq peaks with a well-placed motif match, within 1000 bases of a transcription start site

Genes with a site, most supported first, continued:
Ntmt2, Scyl3, Atp1b1, Tbx19, Dcaf6, Mpc2, Rxrg, Nuf2, Usf1, ENSRNOG00000007705, Igsf9, Fh, ENSRNOG00000048479, Adss2, Hnrnpu, Kif26b, Psen2, Nvl, Fbxo28, Ccdc185, Disp1, Mia3, Iars2, Spata17, Gpatch2,
Lpgat1, Nek2, LOC120096441, C13h1orf74, G0s2, Plxna2, Crlf2, ENSRNOG00000000060, Tmed5, Dipk1a, Btbd8, Cdc7, Barhl2, Zfp951, Mepe, Hsd17b13, Aff1, Slc10a6, Mapk10, Cds1, Nkx6-1, Abraxas1, LOC134481705, ENSRNOG00000059915, Pramel36,
Ccng2, Septin11, Shroom3, Scarb2, Cxcl9, Sdad1, Ppef2, Scarna23l2, Ankrd17, Rufy3, Ugt2b35, Ugt2a3, ENSRNOG00000057440, Chic2, Dcun1d4, Slain2, Cnga1, Bend4, Tmem33, Rpl14l2, Klb, Tlr1, ENSRNOG00000051604, ENSRNOG00000051263, Smim20,
ENSRNOG00000040878, Slc34a2, Anapc4, Ncapg, Prom1, ENSRNOG00000059384, ENSRNOG00000043857, Bloc1s4, Afap1, Trmt44, Lrpap1, ENSRNOG00000052531, Uvssa, Maea, Ctbp1, Patz1, Rnf185, Rnf215, Uqcr10, Ewsr1, Rhbdd3, Xbp1, Ccdc117, Dbnl, Nudcd3,
Tmed4, Ogdh, Ccm2, Ikzf1, LOC120096740, ENSRNOG00000046536, Sec61g, ENSRNOG00000061271, ENSRNOG00000057321, C1d, Meis1, Spred2, Actr2, Rab1a, Zrsr2-ps1, Commd1, Papolg, ENSRNOG00000060672, Cfap36, Rps27a, Clhc1, Eml6, LOC120097301, ENSRNOG00000061888, Sec24c,
Cfap70, Fam149b1, ENSRNOG00000006341, ENSRNOG00000053368, ENSRNOG00000049843, Nr1d2, Thrb, Rarb, Top2b, Oxsm, Cep15, Dnase1l3, Gnpnat1, Samd4a, Wdhd1, ENSRNOG00000011377, Mapk1ip1l, ENSRNOG00000060872, Tmem260, Exoc5, Ap5m1, Naa30, Mettl17, Hnrnpc, Mettl3,
Trav6-2, ENSRNOG00000057185, ENSRNOG00000049108, ENSRNOG00000047444, ENSRNOG00000048413, AABR07017874.1, Dad1, Rem2, Acin1, C15h14orf119, Efs, Zfhx2, Dcaf11, Tinf2, Pspc1, ENSRNOG00000045762, Zdhhc20, Cab39l, ENSRNOG00000060223, Trim13, Pbk, Esco2, Dpysl2, Ctsb, Fdft1,
Fam167a, Mtmr9, Pinx1, Sox7, Ints9, Chmp7, Rhobtb2, Egr3, Bmp1, Sftpc, Reep4, ENSRNOG00000060189, Rcbtb2, Esd, Siah3, Slc25a30, Nufip1, ENSRNOG00000056070, Mtrf1, Wbp4, ENSRNOG00000054268, Diaph3, Commd6, Lmo7, Scel,
Slitrk6, ENSRNOG00000060194, Gpr180, Ubac2, Pcca, Ppif, Arf4, Pde12, Arhgef3, Tasor, Ccdc66, Dux4, Cacna1d, Sfmbt1, Capn7, Sh3bp5, ENSRNOG00000048176, C16h10orf53, Arhgap22, Mapk8, Rgr, LOC108348280, ENSRNOG00000033894, ENSRNOG00000051423, Ap1m1,
Myo9b, Haus8, Use1, Abhd8, Mrpl34, Bst2, Colgalt1, Rpl18a, Ccdc124, Mpv17l2, Ssbp4, Borcs8, Rfxank, Tssk6, Pbx4, Lpar2, ENSRNOG00000051631, ENSRNOG00000059091, Sh2d4a, Naf1, Npy5r, LOC134478918, Aadat, Sap30, ENSRNOG00000013228,
ENSRNOG00000052518, Fbxo8, Cep44, ENSRNOG00000041847, ENSRNOG00000041010, Cenpu, Slc25a4, ENSRNOG00000053793, LOC120097598, Fat1, ENSRNOG00000059962, Mtus1, Mtmr7, ENSRNOG00000061819, Eri1, Dusp4, ENSRNOG00000054214, Saraf, Gtf2e2, ENSRNOG00000052943, Gsr, Tti2, Rnf122, ENSRNOG00000055659, Ash2l,
Zmat4, Kat6a, Slc20a2, Smim19, Agpat5, ENSRNOG00000059780, ENSRNOG00000051884, Tdrp, Gas6, Rasa3, Col4a2, LOC102554055, Tnfsf13b, Aopep, Mir3074, ENSRNOG00000035576, ENSRNOG00000050485, Tut7, Isca1, Qng1, Ubqln1, Tgfbi, ENSRNOG00000057787, Txndc15, B4galt7,
Tmed9, Fam193b, Ddx41, ENSRNOG00000056232, Eif4e1b, Arl10, ENSRNOG00000053786, Gadd45g, Nxnl2, Ippk, ENSRNOG00000057010, Kdm1b, ENSRNOG00000055708, Kif13a, ENSRNOG00000061345, ENSRNOG00000043288, Mir3566, ENSRNOG00000053856, Adtrp, Nol7, Mcur1, ENSRNOG00000051991, Bloc1s5, ENSRNOG00000057364, Fars2,
Lyrm4, Cdyl, Tubb2a, Ripk1, Serpinb1a, E2f3, Nrsn1, Gpld1, Aldh5a1, Gmnn, LOC120098001, Slc17a1, ENSRNOG00000046144, ENSRNOG00000048215, ENSRNOG00000059949, ENSRNOG00000046636, H1f6, ENSRNOG00000021198, ENSRNOG00000056989, Hist1h2an, ENSRNOG00000047776, ENSRNOG00000046434, ENSRNOG00000050933, ENSRNOG00000053374, Btn2a2,
LOC120097977, Zfp322a, ENSRNOG00000056411, ENSRNOG00000058187, ENSRNOG00000051758, ENSRNOG00000055437, ENSRNOG00000059382, ENSRNOG00000054296, ENSRNOG00000057690, Trim27, ENSRNOG00000054070, Rala, ENSRNOG00000053573, Arhgap12, Svil, ENSRNOG00000041870, Epc1, Idi1, Wdr37, ENSRNOG00000058305, Rab18, Odad2, Rbm17, Pfkfb3, ENSRNOG00000041258,
ENSRNOG00000048518, Upf2, Nudt5, Cdc123, Optn, Mcm10, Sephs1, Prpf18, Fam107b, Suv39h2, Dclre1c, Meig1, Rsu1, Hacd1, Stam, Tmem236, Cacnb2, ENSRNOG00000018714, Commd3, Abi1, Edaradd, Fundc2, Rock1, Mir3582, Slc35d4,
Taf4b, ENSRNOG00000059577, Ccdc178, ENSRNOG00000058992, ENSRNOG00000047261, Pik3c3, Rit2, LOC120098376, Ammecr1l, Ercc3, Epb41l4a, Brd8, Kif20a, Cdc25c, Hspa9, Slc23a1, Spata24, Slc35a4, Apbb3, Tmco6, ENSRNOG00000016016, Pcdha3, Pcdhb12, Pcdhb15, Slc25a2,
Fchsd1, Arhgap26, ENSRNOG00000046325, Tcerg1, Ppp2r2b, Dpysl3, Jakmip2, Fem1c, Tmed7, Eif1a, LOC120098362, Dtwd2, Dmxl1, ENSRNOG00000058709, Sncaip, Lmnb1, Smim3, Rbm22, Tcof1, Sh3tc2, ENSRNOG00000059754, ENSRNOG00000054651, Nars1, Nedd4l, Oacyl,
Impa2, Psmg2, Cep76, Poli, Ccdc68, Mapk4, Cxxc1, Smad7, Pias2, Atp5f1a, Epg5, Ctdp1, Atp9b, Mbp, ENSRNOG00000059809, Cndp2, Neto1, Tmx3, Pdp2, Nae1, Gins3, Kifc3, Katnb1, LOC120098678, Nup93,
Ogfod1, Nudt21, Gnao1, ENSRNOG00000061917, ENSRNOG00000045575, ENSRNOG00000052794, Large1, ENSRNOG00000055181, Tom1, Mcm5, Ces1d, ENSRNOG00000058624, Irx5, Fto, Brd7, ENSRNOG00000057049, ENSRNOG00000061181, Tbc1d9, Elmod2, Tecr, Gipc1, Misp3, Mir1199, Dcaf15, Trmt1,
Calr, Hook2, Fbxw9, Dhps, Wdr83, Wdr83os, ENSRNOG00000053751, Gab1, Mmaa, ENSRNOG00000049370, Hsf4, Kctd19, Lrrc36, Zdhhc1, Pard6a, Acd, Ranbp10, Tsnaxip1, Pskh1, Dpep3, Ddx28, Dus2, Pla2g15, Zfp90, Sntb2,
Terf2, ENSRNOG00000060258, Vac14, Hydin, Cmtr2, Atxn1l, ENSRNOG00000032799, ENSRNOG00000059841, Aars1, Znrf1, Maf, Cenpn, Gcsh, Irf8, Mvd, Cdk10, Afg3l1, Ccsap, ENSRNOG00000060506, Pard3, Nrp1, Mir1903, Erap1, Rhobtb3, Arsk,
Fam81b, ENSRNOG00000061321, Adgrv1, Rnu1-149, Tmem161b, Rasa1, Hapln1, Atg10, Zfyve16, Homer1, Scamp1, Aggf1, LOC120101361, ENSRNOG00000041964, Enc1, Utp15, Ankra2, Map1b, ENSRNOG00000052924, Mast4, ENSRNOG00000057850, Kif2a, Smim15, ENSRNOG00000032097, Rab3c,
Gpbp1, Ankrd55, ENSRNOG00000059665, Mtrex, Dhx29, Ghr, Prkaa1, ENSRNOG00000058923, C9, Egflam, Brix1, Rad1, Rai14, Rxfp3, ENSRNOG00000061783, Tars1, Golph3, ENSRNOG00000046313, Myo10, LOC147996135, Ankh, Ralyl, ENSRNOG00000042602, Fabp12, Pag1,
Zfhx4, Cp, Hps3, ENSRNOG00000059823, Nceh1, Slc2a2, Rpl22l1, Slc7a14, Actrt3, Ccdc39, Dnajc19, ENSRNOG00000041989, ENSRNOG00000051361, Mccc1, ENSRNOG00000054039, Ccna2, ENSRNOG00000054869, Hspa4l, Mfsd8, Sclt1, C2h4orf33, Pcdh18, Slc7a11, ENSRNOG00000038218, Setd7,
Lhfpl6, Ufm1, Sertm1, Commd2, Rnf13, Serp1, Eif2a, ENSRNOG00000014420, ENSRNOG00000059120, Tiparp, ENSRNOG00000060521, ENSRNOG00000054441, Lekr1, ENSRNOG00000059464, Mfsd1, C2h3orf80, ENSRNOG00000028561, Ift80, Smc4, Kpna4, Bche, Tmem144, Map9, Fgg, Fgb,
ENSRNOG00000052191, ENSRNOG00000061118, Fbxw7, ENSRNOG00000062224, ENSRNOG00000062204, Sh3d19, Dclk2, Ntrk1, Bcan, Cct3, Tsacc, Tmem79, ENSRNOG00000055563, Ssr2, Khdc4, Syt11, Gon4l, Rusc1, Pklr, Scamp3, Mtx1, Krtcap2, Trim46, Dpm3, Flad1,
ENSRNOG00000053928, Kcnn3, Chrnb2, Hax1, Rnu6-278, Rab13, Crtc2, Snapin, Crct1, S100a10, Cgn, Psmb4, Rfx5, Zfp687, Prune1, ENSRNOG00000051678, Mrps21, Ciart, ENSRNOG00000030736, ENSRNOG00000045753, ENSRNOG00000060042, ENSRNOG00000060366, LOC120101161, Pex11b, Pias3,
Acp6, ENSRNOG00000058608, Prkab2, Hsd3b5, ENSRNOG00000051856, LOC120101247, Man1a2, Trim45, Vangl1, Sike1, Dennd2c, Hipk1, Magi3, AABR07012788.1, Chia, Kcna10, Gstm7, Rnu6-318, Sypl2, Mybphl, Celsr2, Sars1, LOC120101367, Elapor1, Gpsm2,
Stxbp3, LOC120101208, Rnpc3, Col11a1, Plppr5, Palmd, Ptbp2, ENSRNOG00000053525, Cnn3, ENSRNOG00000040385, Bcar3, Fnbp1l, Mettl14, LOC120101240, Sec24b, Ank2, Larp7, Pitx2, Ostc, Papss1, Gstcd, Bdh2, Rnu2-72p1, Mir1956, Eif4e,
Rap1gds1, Pdlim5, Gbp5, Gtf2b, Pkn2, Lmo4, Hs2st1, Col24a1, Ccn1, Rpf1, Ifi44, St6galnac3, Cryz, Tyw3, Rpe65, ENSRNOG00000052122, ENSRNOG00000052534, RT1-Ba, Ppt2, ENSRNOG00000031090, ENSRNOG00000050183, ENSRNOG00000061639, ENSRNOG00000057879, Hspa1l, ENSRNOG00000061483,
Lsm2, ENSRNOG00000058678, Msh5, Abhd16a, Prrc2a, RT1-A1, ENSRNOG00000061998, Srpk1, Mapk14, ENSRNOG00000062065, Stk38, Srsf3, C20h6orf89, Pi16, ENSRNOG00000045387, Taf11, Cmtr1, ENSRNOG00000000531, Zfand3, Ndufv3, ENSRNOG00000054555, Hsf2bp, Rrp1b, Rrp1, Trappc10,
Pfkl, Cfap410, Col18a1, Slc19a1, ENSRNOG00000057037, Lss, S100b, Cabin1, Lrrc75b, Gucd1, Zwint, Ipmk, Fam13c, ENSRNOG00000052144, Rtkn2, Jmjd1c, Sirt1, Rwdd1, Ccdc138, Dnajb12, Ddit4, Psap, Pcbd1, Tspan15, Dcbld1,
Cep85l, Nt5dc1, Marcks, Hdac2, Fyn, ENSRNOG00000051272, Rev3l, Gtf3c6, Cdk19, Gpr6, Cd164, Sobp, 9030612E09Rikl, Pdss2, Rtn4ip1, Qrsl1, Lin28b, Psma6-ps5, Grik2, Arrdc1, Tubb4b, Man1b1, Dpp7, Sapcd2, ENSRNOG00000013895,
Fut7, Glt6d1, ENSRNOG00000055447, Rexo4, Mrps2, Med27, Prrt1b, Gle1, Dync2i2, Endog, Phyhd1, Dolk, Miga2, ENSRNOG00000047244, Ntmt1, C3h9orf78, Usp20, Ass1, Slc25a25, Eeig1, Cfap157, Rpl12, Mvb12b, Fbxw2, Gsn,
ENSRNOG00000045966, ENSRNOG00000057376, ENSRNOG00000058460, Igkv2-112l2, Or7c74, Elob-ps13, Nek6, ENSRNOG00000057007, Nmi, Neb, Cacnb4, Rprm, Gpd2, Acvr1c, ENSRNOG00000056275, Psmd14, Tbr1, Gca, Slc38a11, Csrnp3, Ttc21b, Stk39, Nostrin, Lrp2, Fastkd1,
Ppig, Dlx1, ENSRNOG00000055605, ENSRNOG00000052533, Sp9, Wipf1, ENSRNOG00000056244, Mtx2, Nfe2l2, Ift70b, Osbpl6, Ube2e3, Itprid2, Ppp1r1c, Smtnl1, Mtch2, Ndufs3, Kbtbd4, Slc39a13, Madd, Cstpp1, F2, Cd82, Iftap, Ehf,
Lmo2, Cd59b, Eif3m, Chrm5, Aqr, Zfp770, ENSRNOG00000056143, Thbs1, Eif2ak4, Ccdc9b, Knstrn, Gchfr, Dnajc17, Zfyve19, Ndufaf1, Ehd4, ENSRNOG00000060187, Ttbk2, Wdr76, AC112350.1, Duoxa1, Shf, Fbn1, ENSRNOG00000024256, Fam227b,
Slc27a2, Usp8, Nphp1, Zc3h6, Slc20a1, Pdyn, Stk35, Ddrgk1, Dnaaf9, Adissp, Prnp, Pcna, ENSRNOG00000053162, ENSRNOG00000043842, Jag1, ENSRNOG00000059311, Btbd3, Tasp1, Macrod2, Dstn, Cfap61, Kiz, Nkx2-2, Pax1, ENSRNOG00000054946,
Nxt1, Apmap, Snph, Hm13, Tpx2, Dusp15, Xkr7, Kif3b, Mapre1, Bpifa2f, Cdk5rap1, Necab3, Chmp4b, Eif2s2, Dynlrb1, Pigu, Gss, Eif6, Dsn1, Src, Ctnnbl1, ENSRNOG00000058515, ENSRNOG00000036802, Ralgapb, Sack1d,
Dhx35, ENSRNOG00000008136, Ccn5, Tomm34, Stk4, Matn4, Ube2c, Slc35c2, Zmynd8, Prex1, Tp53rkb, Arfgef2, Cse1l, Rnf114, Ptpn1, Pfdn4, Pck1, Dido1, Mir124-3, Rtel1, Dnajc5, Zfp512b, Myt1, Insig1, ENSRNOG00000041521,
ENSRNOG00000061925, Prkag2, Nup42, Srpk2, Psmc2, Pmpcb, Napepld, Fgl2, Rsbn1l, ENSRNOG00000052731, LOC120102678, Pclo, Sema3a, Sema3d, Tmem243, Slc25a40, Sri, Fam237b, Akap9, Ankib1, Krit1, Casd1, ENSRNOG00000051264, Ica1, Thsd7a,
Tmem106b, ENSRNOG00000060069, ENSRNOG00000059175, Tes, Met, Capza2, Tspan12, ENSRNOG00000060822, Ing3, Cped1, Fam3c, Gpr37, Pot1, ENSRNOG00000059777, LOC120102673, Arf5, Snd1, Rbm28, ENSRNOG00000007392, Ahcyl2, Zc3hc1, Cep41, Mest, Copg2, Klf14,
Mkln1, Akr1b10, Tmem140, Cyren, Creb3l2, Luc7l2, Zyx, Epha1, ENSRNOG00000059013, Lrrc61, Ccdc126, Pals2, Rpl27al5, Npvf, Cbx3, Tax1bp1, Creb5, Tril, Mturn, LOC120102675, Adcyap1r1, Avl9, Kbtbd2, Nt5c3a, Lancl2,
Herc3, Gng12, Gadd45a, Eif2ak3, C4h2orf68, AABR07061136.1, Pole4, Dok1, Loxl3, Nagk, Rab11fip5, Tia1, Gfpt1, Gkn3, Isy1, Copg1, Tpra1, ENSRNOG00000058274, Chchd6, Xpc, Lsm3, Ccdc174, Nr2c2, ENSRNOG00000057351, ENSRNOG00000051463,
Magi1, Tmf1, Uba3, Itpr1, Arl8b, Rpusd3, Vgll4, Tamm41, H1f8, Marchf8, ENSRNOG00000061410, ENSRNOG00000014552, ENSRNOG00000054613, Slc25a18, Atp6v1e1, C1rl, Cdca3, Ing4, LOC147995063, Mrpl51, Ano2, Ndufa9, Magohb, Apold1, Ddx47,
Pik3c2g, Pyroxd1, St8sia1, ENSRNOG00000009338, Med21, Rep15, U6l4, ENSRNOG00000048558, LOC148005623, Cpa6, Cops5, Vcpip1, Rrs1, ENSRNOG00000060950, Rgs20, Tcea1, Tgs1, Tmem68, Fam110b, Sdcbp, ENSRNOG00000061754, Plekhf2, Pdp1, Otud6b, Rmdn1,
Usp45, Ufl1, Manea, Casp8ap2, Lyrm2, Ankrd6, Rragd, Pnrc1, Rngtt, Smim8, Zfp292, Aco1, Ndufb6, Aptx, Spink4, Bag1, Chmp5, LOC120103220, Myorg, Dctn3, Dnajb5, Vcp, Fancg, Unc13b, Ccdc107,
LOC148005763, Ccin, ENSRNOG00000055453, Gne, Grhpr, Polr1e, Trmt10b, ENSRNOG00000050061, Xpa, Cavin4, Rnf20, Abca1, ENSRNOG00000055665, Zfp462, Frrs1l, Palm2akap2, Or2k2, Shoc1, Kiaa1958, ENSRNOG00000051078, ENSRNOG00000033415, Prpf4, ENSRNOG00000029785, ENSRNOG00000015195, ENSRNOG00000051299,
Rgs3, ENSRNOG00000060176, ENSRNOG00000006719, Kif12, Akna, Tmem268, Rpl31-ps11, ENSRNOG00000057723, Megf9, Dmac1, Ptprd, ENSRNOG00000057206, Psip1, Mir3554, Mtap, Cdkn2a, Elavl2, Plaa, Eqtn, Pde4b, AABR07049466.1, Plpp3, Czib, Tut4, Prpf38a,
Cc2d1b, Txndc12, Tal1, Efcab14, Akr1a1, Prdx1, Mmachc, Ccdc163, Tesk2, Hpdl, ENSRNOG00000054377, Snord38a, Snord38b, ENSRNOG00000059272, Tmem53, Armh1, Dmap1, Elovl1, Zfp691, Svbp, Ccdc30, ENSRNOG00000053773, Foxj3, Cited4, Exo5,
Zfp69, Zmpste24, Rlf, Mfsd2a, Akirin1, Utp11, Yrdc, C5h1orf122, Airim, Cdca8, Snip1, Stk40, Map7d1, Ncdn, Kiaa0319l, Sfpq, Smim12, ENSRNOG00000047495, S100pbp, Yars1, Hdac1, Iqcc, Ccdc28b, LOC120103260, Mecr,
Srsf4, LOC120103261, ENSRNOG00000056898, Phactr4, Dnajc8, Tmem222, Wdtc1, Tent5b, Zdhhc18, Cep85, Tmem50a, Srrm1, Ncmap, Mir6333, ENSRNOG00000054640, Lypla2, Pithd1, Rpl11, Vwa5b1, Slc66a1, Akr7a2, ENSRNOG00000052537, Zbtb17, Casp9, Tmem51,
2510039O18Rikl, Draxin, ENSRNOG00000058247, Tardbp, Kif1b, Ube4b, ENSRNOG00000054768, Slc2a5, Ca6, Park7, Camta1, Rps7-ps23, Phf13, Tnfrsf25, Kcnab2, Nphp4, Tprg1l, Pex10, Rer1, Morn1, Faap20, Tmem52, Cdk11b, ENSRNOG00000042211, Tmem278,
Ints11, Cptp, Klhl17, Vit, Eif2ak2, Prkd3, ENSRNOG00000054908, Ttc39d, Srsf7, Gemin6, Dhx57, Thada, Slc3a1, Srbd1, Mcfd2, ENSRNOG00000061808, Msh6, Alkbh8, Cwf19l2, Yipf4, Slc30a6, Lclat1, ENSRNOG00000052357, Rab10, Dnmt3a,
ENSRNOG00000061354, Hs1bp3, Smc6, ENSRNOG00000051573, Nbas, Lratd1, Slc66a3, Asap2, Klf11, Kidins220, Sox11, Adi1, Dld, Hbp1, Polr1f, Snx13, ENSRNOG00000055851, ENSRNOG00000004282, Zfp277, Lrrn3, Nova1, G2e3, Scfd1, ENSRNOG00000060445, Brms1l,
ENSRNOG00000051077, Trappc6b, Sav1, Frmd6, Psma3, Ppm1a, L3hypdh, Mnat1, Trmt5, Slc38a6, Rhoj, Rdh11, Med6, ENSRNOG00000054814, Dpf3, Psen1, Acot2, Heatr4, Fam161b, Coq6, Bbof1, Aldh6a1, Lin52, Ylpm1, Nek9,
Tmed10, Fos, Ahsa1, Vipas39, ENSRNOG00000057319, Alkbh1, Slirp, LOC120093296, Spata7, Eml5, Ubr7, Gon7, Serpina4, Dicer1, Syne3, Cyp46a1, Evl, ENSRNOG00000052419, ENSRNOG00000056115, ENSRNOG00000058746, Mark3, Ppp1r13b, ENSRNOG00000056047, Tex22, Dync2i1,
ENSRNOG00000005943, Itgb8, Arl13b, Nabp2, Rnf41, ENSRNOG00000054140, Zc3h10, Pa2g4, Cdk2, Pmel, Pym1, Cd63, Znf431l4, ENSRNOG00000055912, Ncln, Mfsd12, Tjp3, Atcay, Pias4, Sgta, Slc39a3, Mknk2, Scamp4, Rexo1, Uqcr11,
Apc2, ENSRNOG00000016193, Polr2e, Med16, Plppr3, Abca7, Rnf126, Hcn2, Tpgs1, Hacl2, Brd4, Zfp472, LOC134479624, Rab11b, ENSRNOG00000030234, Ascl4, Ttc41, Dram1, Actr6, Lta4h, Tmcc3, Mrpl42, Ube2n, Dusp6, ENSRNOG00000060920,
Bbs10, Nap1l1, Krr1, Tbc1d15, Ptprr, ENSRNOG00000061055, Frs2, RGD1306474, Tbc1d30, Rassf3, Grip1, Irak3, Lrig3, ENSRNOG00000054306, Rps26l1, Inhbe, Laptm4b, ENSRNOG00000061463, Pabpc1, Rrm2b, Azin1, Dcaf13, Slc25a32, Trps1, ENSRNOG00000041758,
Tnfrsf11b, Dscc1, Deptor, ENSRNOG00000054951, Mtss1, ENSRNOG00000062162, LOC120094019, Hhla1, ENSRNOG00000035611, Mir151b, Jrk, ENSRNOG00000058042, Top1mt, Rhpn1, Spatc1, ENSRNOG00000055642, Sharpin, Hsf1, Bop1, Vps28, ENSRNOG00000045765, Txn2, ENSRNOG00000006226, Tst, Card10,
Pdxp, Ankrd54, Sox10, Maff, Tomm22, ENSRNOG00000061825, Dnal4, Apobec3, ENSRNOG00000057728, Cbx7, Rpl3, Snord43, ENSRNOG00000059190, Mgat3, Rps19bp1, Tnrc6b, Adsl, Mchr1, St13, ENSRNOG00000019070, Rbx1, Rangap1, Polr3h, Srebf2, ENSRNOG00000061335,
Ndufa6, Cyb5r3, Pacsin2, Scube1, Efcab6, ENSRNOG00000021671, LOC120093968, Cdpf1, Gtse1, Trmu, Selenoo, Chkb, ENSRNOG00000045580, Rabl2, Lrrk2, ENSRNOG00000055230, Zcrb1, Pphln1, Irak4, LOC120093922, Arid2, Slc38a2, Vdr, Asb8, Ccdc184,
Rhebl1, Lmbr1l, Tuba1a, Tmbim6, Dip2b, Tmt1a, Higd1c, ENSRNOG00000004725, Atg101, Krt18, Soat2, Znf740, Tarbp2, Hoxc5, Mir615, ENSRNOG00000052893, Copz1, Msantd4, Casp1, Casp12, Dync2h1, Tmem123, Birc2, Yap1, Cep126,
Ccdc82, Jrkl, Cep57, Fam76b, ENSRNOG00000053722, Cwc15, ENSRNOG00000024726, Chordc1, ENSRNOG00000020368, Raver1, Dnm2, ENSRNOG00000009255, Yipf2, Angptl8, Elof1, Bbs9, ENSRNOG00000056108, ENSRNOG00000057551, Srpra, Foxred1, Stt3a, Tbrg1, Or10d5b, Jhy, ENSRNOG00000039200,
ENSRNOG00000008305, Dpagt1, Vps11, Slc37a4, Bcl9l, Ift46, Tmem25, Cd3g, Cep164, Bace1, Sidt2, Apoa5, Zpr1, Pts, Timm8b, Sdhd, Dlat, Hspb2, ENSRNOG00000052054, ENSRNOG00000060387, ENSRNOG00000060683, Pou2af2, C8h11orf65, Atm, ENSRNOG00000059834,
Ireb2, Psma4, Pstpip1, Tspan3, Hmg20a, Peak1, ENSRNOG00000060961, ENSRNOG00000017460, Man2c1, Scamp2, Cyp1a2, Clk3, Pml, Adpgk, Hexa, Celf6, Pkm, Lrrc49, ENSRNOG00000052489, Spesp1, Coro2b, Zwilch, Rpl4, Igdcc3, Mtfmt,
Pif1, Usp3, ENSRNOG00000061552, ENSRNOG00000009106, Gtf2a2, AABR07070609.1, Mindy2, Polr2m, Zfp280d, Tex9, Rfx7, LOC120094409, ENSRNOG00000053321, Arpp19, Gnb5, Tmod2, ENSRNOG00000061011, Klhl31, Gsta4, ENSRNOG00000009330, Cox7a2, Cdc50a, Lca5, Ttk, ENSRNOG00000061827,
Mthfs, Plod2, Dipk2a, U2surp, Trpc1, Tfdp2, Spsb4, ENSRNOG00000054553, Slc25a36, Cep70, Mras, Nck1, Cep63, Anapc13, Tf, Topbp1, Cdv3, Dnajc13, Cpne4, Alas1, Dusp7, Acy1, Pcbp4, Nprl2, Cyb561d2,
ENSRNOG00000016093, Naa80, Ifrd2, Rbm5, ENSRNOG00000049620, Cdhr4, ENSRNOG00000019932, Nicn1, Tcta, Usp4, Cimip7, Usp19, Qars1, Arih2, Slc25a20, Ip6k2, Uqcrc1, ENSRNOG00000057835, Ccdc12, Nbeal2, Lrrc2, Rtp3, Mlh1, Epm2aip1, ENSRNOG00000059808,
Susd5, ENSRNOG00000057234, ENSRNOG00000058565, Cmc1, Exog, Mobp, Trak1, Ss18l2, Snrk, RGD1311745, Kif15, Tgm4, Clec3b, Lztfl1, St6gal2, ENSRNOG00000056784, ENSRNOG00000031939, ENSRNOG00000049194, Brcc3, Tubb4a, Dus3l, Kdm4b, ENSRNOG00000050646, Mir7b, Yju2,
ENSRNOG00000049939, Frs3, Bicral, Cnpy3, Mrpl2, Klc4, Tjap1, Lrrc73, Gtpbp2, Mrps18a, Nfkbie, Cdc5l, Adgrf5, ENSRNOG00000061311, ENSRNOG00000052150, Gsta3, Khdc1, B3gat2, ENSRNOG00000028087, Lmbrd1, Ptp4a1, Rab23, Prim2, Hs6st1, Uggt1,
Arid5a, Pdcl3, Il18rap, Pou3f3, Stat1, Dnah7, Stk17b, ENSRNOG00000060014, Ccdc150, ENSRNOG00000051735, Coq10b, ENSRNOG00000057866, Mob4, Kctd18, Aox1, Bzw1, Ppil3, Casp8, Stradb, Trak2, Als2, Sumo1, Fam117b, Wdr12, ENSRNOG00000051812,
Nrp2, Mdh1b, Fastkd2, Crygb, Mreg, ENSRNOG00000061106, ENSRNOG00000057887, Smarcal1, ENSRNOG00000023385, Pnkd, Slc11a1, Cnot9, Plcd4, Rnf25, Stk36, ENSRNOG00000035455, Glb1l, Stk16, Dnpep, Gmppa, Farsb, Scg2, Cul3, Dock10, ENSRNOG00000053377,
Trip12, Fbxo36, ENSRNOG00000054082, Eif4e2, Trpm8, Spp2, Hes6, Hdac4, Kif1a, Septin2, Stk25, Bok, Ing5, Fam174a, Nudt12, ENSRNOG00000055878, ENSRNOG00000058356, L3mbtl4, Zbtb14, Dlgap1, Tgif1, Myl12a, Lpin2, LOC120094915, AY172581.3,
AY172581.9, AY172581.13, ENSRNOG00000043866, AY172581.1, ENSRNOG00000030371, AY172581.12, ENSRNOG00000031979, AY172581.19, ENSRNOG00000033299, Uxt, Syn1, Cdk16, Maoa, Cask, Usp9x, Ftsj1, Porcn, Suv39h1, Pim2, Praf2, Phf8, Kdm5c, Hccs, Ap1s2, Grpr,
Ctps2, Rbbp7, Prdx4, ENSRNOG00000022607, Dlg3, Nono, Pin4, Hdac8, ENSRNOG00000027980, ENSRNOG00000021552, Magt1, Cenpi, Gla, Tceal8, Prps1, Tex13b, Wdr44, Upf3b, Lamp2, Mcts1, Thoc2, Utp14a, Aifm1, Enox2, G6pd,
Plxna3, Rpl10, Flna, ENSRNOG00000059675, Irak1, Bcap31, Abcd1, Slc9a6, ENSRNOG00000000881, Ddx3y

Transcription factor: Tcf7l2 (transcription factor 7 like 2)
